# Kuru

Organism: Homo sapiens
Source: Enrichr library Rare Diseases AutoRIF ARCHS4 Predictions
Set type: genes associated with a disease
Resource: https://amp.pharm.mssm.edu/geneshot/

Genes (200):
ABCD1, ACADVL, ACP2, ACSL1, AGPAT3, AKT1, AKT1S1, ALDH4A1, ANAPC2, ANPEP, ANXA11, APH1A, ARAP1, ARHGEF10L, ARHGEF11, ARHGEF2, ARL8A, ATRN, ATXN7L3, BAG6, BCL3, C1R, C1S, C4A, CAMTA2,
CAPNS1, CD81, CDC42BPB, CEBPB, CENPB, CERS2, CFB, CHMP4B, CHPF2, CLCN7, CLPTM1, CLUH, CPTP, CRAT, CTDNEP1, CTDSP1, CTSZ, DAPK3, DLST, DNAJC5, DNASE1L1, DNM2, DVL1, EHBP1L1, EHD1,
ELL, EPHX1, ERF, ESRRA, FBRS, FBXW5, FCGRT, FLII, FOSL2, FURIN, GAA, GAK, GLUD1, GLYCTK, GNA11, GNAI2, GNB2, GRAMD1A, GRINA, GRN, H6PD, HELZ2, IL13RA1, ILRUN, INF2,
INPPL1, ISY1-RAB43, KHNYN, KIAA2013, KIF1C, LAMB2, LAMP1, LASP1, LDHD, LMF2, LRP1, LRP10, MAFK, MAN2B1, MAP3K11, MAPKAPK2, MAT1A, MFN2, MGAT1, MGAT4B, MGRN1, MINK1, MOGS, MST1, MVP,
MYO18A, MYO9B, NAGLU, NCOR2, NDST1, NECTIN2, NFE2L1, NFKB2, NINJ1, NOP9, NR1I2, NUCB1, OGDH, OGFR, OPTN, P4HB, PACSIN2, PC, PFKFB3, PHRF1, PIM3, PIP5K1C, PLEKHM2, PLXNB2, PLXND1,
PNPLA6, POR, PPARD, PPP1R12C, PPP1R9B, PPP6R2, PRKACA, PSAP, PXDC1, RAB35, RAB5C, RAPGEF1, RELB, REXO1, RNF19B, RNH1, RP5-966M1.6, RPS6KA4, RRBP1, RUSF1, RXRA, SBF1, SBNO2, SCAF1, SDF4,
SEC16B, SEC61A1, SELENOP, SEPTIN9, SH3BP5L, SIRPA, SLC12A4, SLC38A10, SLC4A2, SLC66A2, SMG5, SPHK1, SPSB1, SQOR, SQSTM1, STK40, SURF4, SZRD1, TAOK2, TBC1D2B, TBC1D9B, TFE3, TGOLN2, TICAM1, TLN1,
TMBIM1, TMEM127, TMEM259, TMEM63B, TNFRSF1A, TNIP1, TOLLIP, TOM1, TPCN1, TRIM25, TRIP10, TSPAN4, TYMP, UPF1, USF2, WDR1, WDR81, WDTC1, ZC3H12A, ZC3H7B, ZDHHC5, ZNF710, ZNF865, ZSWIM8, ZYX
